# potassium ion binding

Organism: Homo sapiens
Source: Gene Ontology annotations
Aspect: molecular function
Evidence codes: EXP inferred from experiment; IDA direct assay; IEA electronic annotation; IMP mutant phenotype; ISS sequence or structural similarity; TAS traceable author statement

Binding to a potassium ion (K+).

Genes annotated directly (13):
- ACAT1 (acetyl-CoA acetyltransferase 1): enables, IDA (directly positively regulates C-acetyltransferase activity) PMID:17371050
- ADPRH (ADP-ribosylarginine hydrolase): enables, IDA PMID:19407395
- ATP1A1 (ATPase Na+/K+ transporting subunit alpha 1): enables, ISS (occurs in kidney outer medulla cell; occurs in renal medulla); ISS
- ATP1A2 (ATPase Na+/K+ transporting subunit alpha 2): enables, IMP PMID:23954377
- ATP4A (ATPase H+/K+ transporting subunit alpha): enables, ISS
- CPS1 (carbamoyl-phosphate synthase 1): enables, EXP PMID:26592762
- DRG1 (developmentally regulated GTP binding protein 1): enables, IDA PMID:23711155
- HDAC4 (histone deacetylase 4): enables, IDA PMID:18614528
- KCNA4 (potassium voltage-gated channel subfamily A member 4): enables, IEA
- KCNJ11 (potassium inwardly rectifying channel subfamily J member 11): enables, TAS PMID:8923010
- PDXK (pyridoxal kinase): enables, IDA PMID:17766369; IDA PMID:9252787
- PKLR (pyruvate kinase L/R): enables, IEA
- PKM (pyruvate kinase M1/2): enables, IEA

Complexes and other annotated entities (10):
- Sodium:potassium-exchanging ATPase complex, FXYD7 variant: enables, ISS
- Sodium:potassium-exchanging ATPase complex, FXYD5 variant: enables, ISS
- Kv4.3-KChIP1 channel complex: enables, IDA PMID:21349352
- Sodium:potassium-exchanging ATPase complex, FXYD3 variant: enables, ISS
- Sodium:potassium-exchanging ATPase complex, FXYD4 variant: enables, ISS
- Sodium:potassium-exchanging ATPase complex, FXYD6 variant: enables, ISS
- KCNQ1-KCNE1 I(Ks) channel complex: enables, IDA PMID:31834838
- Inward rectifying potassium channel complex, Kir6.2-SUR1: enables, ISS
- Sodium:potassium-exchanging ATPase complex, FXYD1 variant: enables, ISS
- Kv4.2-KChIP2 channel complex: enables, IDA PMID:14980201

Identifier: GO:0030955
Synonyms: K ion binding
Parent terms: is a alkali metal ion binding
